Retrograde transport at the Trans-Golgi-Network
Homo sapiens, Harmonizome dataset Reactome Pathways 2024

Link: https://reactome.org/PathwayBrowser/#/R-HSA-6811440
Set type: pathway
Association: protein-pathway associations from curated pathways
Measurement: association by literature curation

Genes (49):
COG2, GOLGA4, M6PR, COG5, VAMP4, RGP1, COG1, USP6NL, ARFRP1, IGF2R, RAB6B, VPS53, RIC1, RABEPK, VPS54, PLIN3, NAA35, GCC2, STX16, GCC1, RHOBTB3, ARFIP2, GOLGA1, RAB9B, COG6,
TMF1, SYS1, ARL1, VTI1A, VPS52, COG3, RAB6A, SCOC, NAA38, NSF, NAPB, VPS51, STX6, RAB9A, COG7, STX10, COG8, RAB43, NAPA, COG4, VAMP3, NAA30, TGOLN2, NAPG
